# NR2E1 (nuclear receptor subfamily 2 group E member 1)

Organism: Homo sapiens
Source: ChEA3 tissue library, osteoblast
Content: genes co-expressed with the factor in samples of this tissue

Co-expressed genes (300):
CEACAMP1 WDR72 POTEI RP11-1223D19.5 ADARB2 MED15P8 FAR2P4 NCR3 USP6 TLR9 COL6A5 PCDHA5 PRB4 RPS4Y2 RP11-347C12.8 POM121L8P NF1P8 RP3-477O4.5 AC104131.1 SFRP2 CEACAM3 LAMP3 SH2D1A LRRN2 RSPH10B
MED15P9 TFAP2B SFT2D3 CLEC18C SLC19A4P PCDHA3 MMP23A FIBIN CTD-3051L14.13 SINHCAFP1 RP11-77H9.1 DCLRE1CP1 SPNS3 POTEF RP11-366M4.17 SAP18P2 SHISA7 PCDHA14 KRT18P3 BMS1P9 CDX1 DCAF8L2 CT47A12 RP11-419C19.1 ARRDC5
RP11-250H24.6 PCDHA6 SMARCE1P5 PSPN WDR97 DLGAP2 MESTP4 CYP2C8 CDC27P2 RPL26P19 HERC2P11 PCDHA12 PCSK1N YBX3P1 CHAT MIOX AC010091.1 KASH5 RP11-190G13.4 SNX18P4 LBHD1 FAR2P1 SMIM11B ALOX15 ST6GAL2
BBOX1 PAPLN EVPLL MTCO1P55 TMEM63C ALAS2 CYP2W1 SLC15A2 AC068137.13 TRIM73 E2F6P4 MIA RP4-800M22.4 MAT1A CTD-2544L4.1 EXOC3L2 KLF2P1 RP11-710M11.1 GP1BB OR1B1 ZFP42 PCDHB2 CACNA1H SPINK5 AC073464.4
HRH4 OLAH AP000304.12 PCDHAC2 MDFI AQP7 IGSF1 BNIP3P9 SERPINF2 CH17-184J24.1 CLEC18B CALCR GLT8D2 OR6B2 AL356289.1 ADAD2 RD3 ZNF793 CSMD1 CCL25 RNF222 VASH1 PGLS GRK7 GPR26
NLRP2 ZNF345 ZNF716 TNNI2 ABC12-47964100C23.1 NPY1R CIROZ OR5B12 NKX6-2 DNM3 AP006285.1 AP006285.2 SUMO2P6 CLUHP4 RP11-220D10.1 GNG7 IGSF22 SHISAL2A RP11-481K9.4 SLC7A9 ACER1 MAGIX PDE6B EXD1 OR2A14
MAP1LC3A RPS2P7 CH17-60O17.11 IGHVII-44-2D RP11-89B16.2 GPR25 AC007312.3 EGLN1P1 DUSP28 GLRA4 NEK8 SLC38A9 HIF3A RASGRP4 RBFOX3 GOLGA8R AGBL4 KLF2P4 POU6F2 PCDHA2 SERPINA3 AC009060.1 FBN3 F2RL2 FSTL4
FTLP6 NTN5 SH2D3C ETFBKMT FAR2P2 HNRNPA1P51 RP11-19P22.10 CHST9 PGBD4P8 CDH23 FBLL1 TLCD2 DMRTC1B RP11-567G24.1 ATP4A NR1I3 SNX32 TNFRSF6B HSPD1P3 PGA4 RAB1C RP11-578F21.10 TLL1 TRPM8 CDK11A
SCAND3 SLA2 PCDHA4 IMPG2 TRIL SLC22A20P RP11-402J6.3 CCDC166 ZNF768 SKIDA1 CHRNB3 MYCBPAP KIF5A MTATP6P19 AC019109.1 METTL21A MMRN1 RP11-317B7.2 RPH3A OR51E1 RP11-288C17.1 ZBED1P1 SEPTIN7P3 GOLGA6L7 C10orf62
ZNF580 NDST3 RASA4CP CLEC18A PCDHAC1 AC007326.9 RP11-462H3.2 COL9A2 INPP5F NF1P7 KCNH8 UNC5CL AIPL1 SRSF6 IQANK1 CYP2B6 SNX22 FOXB2 GOLGA8S SLC12A5 TFEB LY9 ALDH8A1 RBBP4P4 DUX4L26
PROM1 DDX11L9 DMRTC1 SHISA9 ALOX5AP NPAP1P3 PPP1R2P2 PTK6 PSMB11 DLEC1 PDZRN4 SPATA31C1 RP11-322E11.1 OR10P1 ASB18 SLC12A3 NME3 RP11-20I20.1 DAPP1 TERB1 GFI1B LRRC37A9P AC114812.9 GOLGA8EP AL136097.1
AC079781.8 POTEB RP11-184B22.2 RP4-569D19.5 EVX2 CICP3 JUND SCN7A PLIN5 SCARF1 RP11-9D8.1 SULT1C4 CRIPTOP2 GLRA1 MROH2A RP5-1056L3.3 YIPF4 IGFBP7 TMEM105 VWC2 PPIL6 ADGRG5 MST1L STRC TNR
